GOBP_CARBOHYDRATE_BIOSYNTHETIC_PROCESS
Homo sapiens, MSigDB 2026.2.Hs, GO biological process

carbohydrate biosynthetic process

Exact source: GO:0016051

Members (187):
PFKFB2, G6PD, PRKACA, GYS2, ALDOB, MDH2, ALDOA, G6PC3, MST1, FBP1, FUT1, MIR103A1, PRKAG2, PPP1CA, FBP2, B3GALT4, ST3GAL6, INSR, IRS1, FUT2, PC, GCK, AKR1B1, ARPP19, EGF,
MPDU1, SLC39A14, GOT1, SIRT7, ST6GALNAC1, ATF4, NR1D1, B4GALNT2, CHST8, SLC37A4, B3GALT2, ST6GALNAC5, PRKAG1, ST3GAL3, TGFB1, ERFE, IRS2, MIR107, HAS2, DDB1, MGAT2, GCG, FUT7, CLK2, CLTC,
PTPN2, PDK2, PPP1R3E, B3GAT2, SLC25A10, GNMT, NANS, HAS3, GAPDHS, MIR195, PFKFB3, PFKFB1, UGP2, SDS, EP300, PPP1R3B, SLC25A11, CRTC2, ENO1, GPER1, SIRT1, USP7, LALBA, P2RY1, INPP5K,
AKT1, CRY1, MTCL2, AGL, LHCGR, EXT2, PGM2, NTSR1, ALDOC, SELENOS, IGF1, C1QTNF3, ACADM, IGF2, NFKB1, OGT, CREB1, AP2A1, SORD, GRB10, TCF7L2, ENPP1, GPI, AVPR1B, PLEK,
HAS1, CHST14, GBE1, PPP1R3F, SLC25A13, PDGFB, B4GALT1, PPP1R3C, SIK1, DGKQ, SNCA, MIR15B, B3GALT1, RBP4, PPP1R3A, P2RY6, CHST9, ST3GAL4, PGAM1, PGAM2, CD244, FUT4, ENO3, GYG1, C1QTNF12,
DGAT2, PPARGC1A, FUT6, FOXO1, CHST15, ST3GAL2, EXT1, PGM1, INS, PRKAG3, KHK, PER2, SORBS1, B3GALT5, PPP1R3D, LEP, FUT8, ENO2, PFKFB4, ST8SIA6, GYG2, PTH1R, SIRT6, G6PC1, PARP1,
ST6GALNAC6, ADCYAP1R1, NNMT, MIR1271, DYRK2, CHST12, EPM2A, PGK1, TPI1, FUT9, CTDSPL2, FUT3, EPM2AIP1, PCK1, B3GALNT1, NR0B1, G6PC2, GSK3A, NHLRC1, FUT5, GSK3B, ADIPOQ, PCK2, AKT2, CHST10,
PGP, PTH, GAPDH, ZNF692, CHST13, KAT2A, PPP1R3G, GYS1, PASK, PGK2, CHST11, SDHAF3
